Transcription factor: ZNF556 (zinc finger protein 556)
Species: Homo sapiens
Database: ChEA3 tissue library, liver
Content: genes co-expressed with the factor in samples of this tissue

Co-expressed genes (300):
MRPS17P1, MORN3, MYT1L, P2RX5-TAX1BP3, ELOCP33, AC110926.4, RP11-648O15.1, RP11-307A17.2, TERB1, ZNF554, ZIM3, RPS6P20, DRAXIN, AC009967.3, AC073065.3, RP11-339B9.1, HAP1, AL354828.2, RP11-124D2.7, HMGB1P39, RP11-229P13.2, ZNF99, PSPN, E2F3P2, RP11-566K19.12,
TSLIG3C, LRRD1, POTEKP, IGHVII-30-43, NANOG, AC074019.2, AL353898.1, ZNF793, TMEM145, ATP1A4, RNF222, CFAP97D1, ZNF713, MGC2752, RP11-2I17.1, UQCRHL, BCL2L15, AC012454.4, NACA4P, ZNF101, SLC35E3, RP11-570L14.1, PDZD7, RPS6KA5, C1orf167,
ZNF716, IZUMO2, CHST6, RP11-586D19.1, METTL2B, NPFFR1, RP5-859M6.1, DISP2, RP5-961K14.2, MTFMT, ZNF90P3, RTBDN, CACNG8, EIF4A1P4, VASH2, ZNF283, RBM22P2, RP11-270M14.1, RP5-1000K24.2, RP11-486A14.1, RPS20P22, CFAP74, RP11-809N15.3, ZBTB8B, CTD-2521M24.4,
LRRC57, C9orf85, RP11-208P4.1, RP11-77H9.1, AC011933.2, ZBTB8A, ZC3H12D, AC010886.2, CDHR4, NME7, DIRAS2, TCF23, SPC25, TSPAN10, UBA52P6, BCAS4, SLC52A1, MAST1, SENP3-EIF4A1, UBBP4, GAPDHP61, C2orf81, SLC36A2, AL354828.1, POLR3K,
IHO1, RP13-198D9.4, ATP5F1EP2, AP006285.1, AP006285.2, LA16C-3G11.7, INGX, ACTBP2, CIMIP2A, MIEN1, EYS, MTND4P30, LCTL, DNAAF10, ACTBP11, RP11-288E14.2, ZNF665, ZNF347, GAPDHP72, RPS6P25, RPL24P2, NOS2P3, OR7D2, CTC-512J14.7, TLL2,
RP11-681N23.1, MED18, MTCO1P25, AC069542.1, ACTG1P19, WFDC8, ODCP, ZDHHC24, CMB9-22P13.1, RPL36A-HNRNPH2, ARHGEF39, ZNF90, PRELID1P1, RNFT2, PLEKHD1, SAG, ACTG1P9, C14orf39, AC018738.2, ACTG1P1, HSP90AB2P, MAP1LC3C, EIF4A1P10, PABIR3, CTRC,
RP11-345J4.5, ZNF726, ZNF382, WDR31, FAM227A, AC017081.1, AC017081.3, TMPRSS12, AC016739.2, LDHBP1, NOTO, ACTG1P20, PMCHL1, CYP4F8, GAPDHP1, TECRP1, SLC9A4, RP11-408P14.1, IGHVII-20-3, TSSC2, C4orf36, RP4-701O16.5, AL049794.1, AP1S3, RPL13AP20,
CTD-2192J16.20, RIMS2, UQCRFS1P1, PCDH11Y, AP5S1, ZNF669, NEK5, BNIP3P28, ACBD7, DLEU1, TUBBP1, KCNA7, MANSC1, PDE4C, NACA3P, IZUMO1, BANF1P3, WDR73, GAPDHP65, SNRPEP2, NUDT19, ZBTB25, AC073264.10, CCDC74BP1, DUSP28,
PCDHGA6, TMEM236, NPM1P6, UBBP1, RP11-234B24.6, SLC24A4, KCNC4, PHKG1, ZBTB3, ASB18, NME6, ZNF321P, GAPDHP38, TUBB2BP1, POMZP3, SFR1, SHC1P2, LRRC36, RPL12P38, RPL39L, METTL2A, AC111200.2, JPT1, EEF1B2P4, ACTG1P11,
ACTG1P2, CCDC157, RP11-345J13.1, CTC-260F20.3, GPR12, FUT2, RPL5P8, LRTOMT, ACTBP9, LDHAP4, SLC24A2, CTB-167G5.6, ORC4, GOT2P2, TIMM23, SPDEF, RP11-665C16.9, RNASEK-C17orf49, TECR, DMC1, ZNF506, RP11-390M11.1, MCF2L2, EEF1GP1, TRMT10B,
CRLF3, TMEM266, GAPDHP44, ZNF843, POU5F1B, ERN2, ACTG1P12, MRPL48, GAPDHP21, FTH1P4, CACYBPP2, ARHGAP42P4, EIF5AL1, BECN1, PSMD10, TUBA4B, MAPKAPK5, TRIM7, TUBBP2, KRTAP9-6, MPV17, HDAC8, CFAP251, ZNF383, AC004953.1,
AC005480.1, LRRC74B, HES2, LDHAP7, CHST12, SUMO2, KIR3DX1, GAPDHP40, AIPL1, GMDS, AC073551.1, RP11-356M20.1, PLA2G2C, CCDC122, RP11-420H19.3, PHLDA2, GAPDHP2, RP11-624J6.2, RP11-804M7.1, EEF1E1, CYSTM1, RP11-382D8.5, NME1-NME2, C3orf49, ZNF552
